# perinuclear endoplasmic reticulum

Organism: Sus scrofa
Source: Gene Ontology annotations
Aspect: cellular component
Evidence codes: IBA biological aspect of ancestor; IEA electronic annotation

The portion of endoplasmic reticulum, the intracellular network of tubules and cisternae, that occurs near the nucleus. The lumen of the perinuclear endoplasmic reticulum is contiguous with the nuclear envelope lumen (also called perinuclear space), the region between the inner and outer nuclear membranes.

Genes annotated directly (3):
- OSBPL3 (oxysterol binding protein like 3): is active in, IBA | located in, IEA
- GDPD5 (glycerophosphodiester phosphodiesterase domain containing 5): part of, IEA
- OSBPL7 (oxysterol binding protein like 7): is active in, IBA | located in, IEA

Genes annotated directly: is active in, IBA (4):
OSBPL1A, OSBP2, PLEKHA3, OSBP

Genes annotated directly: located in, IEA (4):
- ADAM10 (ADAM metallopeptidase domain 10)
- BCAP31 (B cell receptor associated protein 31)
- CISD2 (CDGSH iron sulfur domain 2)
- TRIM13 (tripartite motif containing 13)

Further genes annotated to more specific terms (2):
CLU PIK3R1

Identifier: GO:0097038
Synonyms: perinuclear ER
Parent terms: is a cellular anatomical structure; part of endoplasmic reticulum; part of perinuclear region of cytoplasm
Child terms with annotated genes: perinuclear endoplasmic reticulum lumen (1); perinuclear endoplasmic reticulum membrane (1)
